Organism: Drosophila melanogaster
Source: Alliance of Genome Resources disease annotations

Associated genes (3):
- CG14182 (uncharacterized protein): implicated, CEA (P{GD2738}unspecified) PMID:32579612
- Polr3E (RNA polymerase III subunit E): implicated, CEA (P{GD7027}unspecified) PMID:32579612
- UQCR-C2 (Ubiquinol-cytochrome c reductase core protein 2): implicated, CEA (P{GD11238}unspecified) PMID:32579612

Disease: chromosome 16p12.1 deletion syndrome
A chromosomal deletion syndrome that has material basis in a 520 kb deletion on the short (p) arm of the chromosome at a location designated 16p12.1 and is characterized by developmental delay, craniofacial dysmorphology, and congenital heart defects.
Identifier: DOID:0060399
Synonyms: chromosome 16p12.1 deletion syndrome, 520kb
Parent terms: is a chromosomal deletion syndrome
